Therapeutic Target Database, successful target

Drugs by highest clinical status
Approved: Larotrectinib (inhibitor); Entrectinib (inhibitor)
Phase 1/2: MK-2461 (inhibitor)
Phase 1: Altiratinib (inhibitor)
Patented: Cyclopenta[d]pyrimidine derivative 1 (inhibitor); PMID28270021-Compound-WO2016054807Example1 (inhibitor); PMID28270010-Compound-Figure24-b (inhibitor); Pyrrolo[2,3-d]pyrimidine derivative 4 (inhibitor); 3-amino-5-benzyl-substituted indazole derivative 1 (inhibitor); PMID28270010-Compound-Figure5-1 (inhibitor); PMID28270021-Compound-WO2015042088Example4 (inhibitor); PMID28270010-Compound-Figure5-2 (inhibitor); PMID28270010-Compound-Figure5-3 (inhibitor); Azaindazole amide derivative 1 (inhibitor)
Discontinued in Phase 1: CEP-2563 (modulator)
Investigative: GNF-5837 (inhibitor); AZD1332 (inhibitor); JNJ-28312141 (inhibitor); PMID21493067C1d (inhibitor); PMID24900538C2c (inhibitor)

Function: Upon binding of its ligand NTF3/neurotrophin-3, NTRK3 autophosphorylates and activates different signaling pathways, including the phosphatidylinositol 3-kinase/AKT and the MAPK pathways, that control cell survival and differentiation. Receptor tyrosine kinase involved in nervous system and probably heart development.
EC number: EC 2.7.10.1
Class: Kinase
Synonyms: TrkC tyrosine kinase; Trk-C; TRKC; Neurotrophic tyrosine kinase receptor type 3; NT3 growth factor receptor; GP145TrkC; GP145-TrkC
Gene: NTRK3
Target: NT-3 growth factor receptor (TrkC)
